# pantothenate kinase-associated neurodegeneration

Organism: Xenopus tropicalis
Source: Alliance of Genome Resources disease annotations
Evidence codes: IEA electronic annotation

A neurodegeneration with brain iron accumulation that has material basis in autosomal recessive inheritance of mutation in the PANK2 gene on chromosome 20p13.

Associated genes (7):
- pank1 (pantothenate kinase 1): implicated via orthology, IEA based on CAB1 (Sce), fbl (Dme)
- pank2 (pantothenate kinase 2): implicated via orthology, IEA based on CAB1 (Sce), PANK2 (Hsa), Pank2 (Mmu), fbl (Dme)
- pank3 (pantothenate kinase 3): implicated via orthology, IEA based on CAB1 (Sce), fbl (Dme)
- pank4 (pantothenate kinase 4): implicated via orthology, IEA based on CAB1 (Sce)
- snca (synuclein alpha): marker via orthology, IEA based on SNCA (Hsa)
- sncb (synuclein beta): marker via orthology, IEA based on SNCB (Hsa)
- sncg (synuclein gamma): marker via orthology, IEA based on SNCG (Hsa)

Identifier: DOID:3981
Synonyms: brain iron accumulation type I syndrome; Hallervorden Spatz disease; Hallervorden Spatz syndrome; Harp Syndrome; Hypoprebetalipoproteinemia, Acanthocytosis, Retinitis Pigmentosa, and Pallidal Degeneration; juvenile-onset neuroaxonal dystrophies
Parent terms: is a autosomal recessive disease; is a neurodegeneration with brain iron accumulation; is a movement disease; is a basal ganglia disease; is a Nervous System Heredodegenerative Disorders
